Organism: Macaca mulatta
Source: Gene Ontology annotations
Aspect: molecular function
Evidence codes: IEA electronic annotation

Genes annotated directly: enables, IEA (5):
- CYB5R1 (cytochrome b5 reductase 1)
- CYB5R2 (cytochrome b5 reductase 2)
- CYB5R3 (cytochrome b5 reductase 3)
- CYB5R4 (cytochrome b5 reductase 4)
- CYB5R5 (cytochrome b5 reductase 5 (putative))

GO term: cytochrome-b5 reductase activity, acting on NADH
Catalysis of the reaction: 2 Fe(III)-[cytochrome b5] + NADH = 2 Fe(II)-[cytochrome b5] + NAD+ + H+.
Identifier: GO:0090524
Parent terms: is a cytochrome-b5 reductase activity, acting on NAD(P)H
